Insulinoma
Homo sapiens, Enrichr library Jensen DISEASES

Set type: genes associated with a disease
Resource: http://diseases.jensenlab.org/

Genes (17):
INSM1, CPE, GLP1R, CBLN3, ABCC8, RPS15, SLC2A2, NIT1, G6PC2, PTPRN, PTPRN2, SLC30A10, GCK, PDX1, GAD2, MRPS31, IAPP
